Organism: Homo sapiens
Source: Enrichr library HuBMAP ASCTplusB augmented 2022
Set type: marker genes of a cell type
Resource: https://hubmapconsortium.github.io/ccf-asct-reporter/

Genes (100):
ADAM33, ASPN, CLEC14A, IRAG1, PRKG1, FRZB, TBX2, MEDAG, RHOJ, AEBP1, GSTM5, TMEM119, HSPB7, FAP, PCDH18, OLFML1, PLPPR4, RUNX1T1, RASL12, F10, SGIP1, CCL11, ABCA8, TCEAL7, EMILIN1,
PDGFRA, BGN, MRGPRF, A2M, COL15A1, PAMR1, PODN, ACTA2, SGCD, TCF21, ADH1B, CXCL12, COL1A2, CACNA1C, MMP2, C7, LRRC32, SCN7A, VSTM4, WNT2, LMOD1, RSPO2, DES, EDNRB, TMEM100,
RARRES2, APCDD1, DPT, MYOCD, HEPH, CNN1, HGF, THBS2, C1QTNF5, DCN, C1QTNF7, FAM162B, RAI2, ADGRL4, COL14A1, TEK, COL3A1, FMOD, ADAMTS8, GDF10, POSTN, ZNF521, COX7A1, PDZRN3, PRRX1,
FBLN5, ADAMTS2, CCN4, MXRA5, PTGDS, ACTG2, HSPB2, OR7E47P, ITGA8, LUM, FIBIN, SPON1, ANGPTL2, TBX5, PLAC9, EGFL6, LDB2, CLEC3B, PTN, FOXF1, CD248, ACVRL1, PDGFRB, MFAP4, ADAMTS5

Gene set: Matrix Fibroblast 1/(Lipofibroblast) - Respiratory System
